Organism: Homo sapiens
Source: ChEA3 tissue library, prostate
Content: genes co-expressed with the factor in samples of this tissue

Co-expressed genes (300):
EPHA2 PROSER2 HPCAL1 RHOF FJX1 EIF6 FLII PHF19 TUBA1C DHX37 DCAF15 RGS19 KRT8P18 CDCA4 MST1R LY6K ACTB GIPC1 C11orf68 PKM CARM1 MYEOV TRNP1 PXN PRDM13
UBASH3B NAGS TUBB6 RP11-5P18.10 INF2 TRIM47 TAP2 NIBAN2 GPR39 ZNF574 TRIP13 PLIN3 RTN4R ITGA3 RPS6KA4 TOR4A NOC4L S100A16 HGS TPD52L2 MARCHF4 RAB34 RRP1B PPP6R1 C19orf33
AXL ACTG1 AGPAT2 ZYX COTL1 CTC-505O3.1 DUS3L UPP1 EHD4 DPP9 EIF5A ARPC1B PFKP NCEH1 PLAAT1 ENTREP3 SEMA4B AIFM2 KRT8P32 NCLN G6PD LRFN4 PFN1 AMOTL2 FGFR4
MTCL1 TSPAN4 IQCJ-SCHIP1 KRT7 LHX1 SMYD5 NRM CALB2 MISP HSPBP1 ELF4 BCL2L1 TJP2 KRT18P48 EFHD2 SH2D5 SLC75A1 ACTG1P11 ACTG1P2 ACTBP1 KRT18P51 BYSL MED15 ALDOA SH3KBP1
SMOX XXBAC-B444P24.10 FAM167A LRRC20 PYGL MGAT5B HAS3 HROB ADRM1 WDR4 RHBDF2 KRT8P10 SLC39A1 C8orf58 NOL6 ANKRD33B CTB-102L5.4 MMP17 RP1-186E20.1 FZD2 TICAM1 PPM1G EFTUD2 KRT8P17 UHRF1
PALM2AKAP2 RIN1 CDCP1 FOXE1 LRRC59 KRT8P36 ADISSP CH507-9B2.5 ACTN4 CDC42EP1 ACD RP11-40F6.1 MLNR RP11-152F13.10 RP4-765C7.2 TNIP2 PSMD2 PPAN-P2RY11 LMNB2 GKN2 POLRMT CTBP2P4 WDR18 PPP4R1 MT1E
PVR ETV5 RHOG AURKB TPGS2 EIF3C TPM3 DBNDD2 BTG4 MAF1 CAPN2 IKBKG FSCN1 OSGIN1 CTDNEP1 KIRREL2 GALNT14 TOMM40 HDGF LAPTM4B TRIP6 B4GALNT1 PPP1R14BP2 IRAK1 PLCD3
RAVER1 UTP4 ADGRE5 KRTAP2-3 UCHL1 PLEKHG4 WDR1 ADCY3 MSANTD3 ACTN4P1 SEMA7A AC007325.2 GAPDHP64 TOMM34 WNT7B ITPR3 YWHAH NOB1 FOXD1 UBTD1 SHISA7 PPARD CAVIN1 THAP11 RAB15
RUSC2 RP11-12M9.4 BID PDLIM2 CPNE1 RBM42 SLX9 MCM5 TCF3 SMARCD1 POLE2 NKX2-8 EHD1 SBK3 LPCAT4 TAGLN2 SNX8 RPSAP4 EMP3 MAFG KRT8P7 PKMP5 HMGA1P1 PPP4C ANKS6
BCL9L UBC TNFRSF12A MB21D2 ACTBP7 CORO1C TMEM158 ACTG1P15 RAE1 SLC52A2 ARMC7 HOXB9 KRT8 EMC8 CHRNB1 CDC25B ST6GALNAC4 PLP2 ZBTB2 BCAR3 BARHL2 CDKN2A PKMYT1 DMAC2 SHKBP1
CAD CTU2 CMIP RCE1 TFDP1 SLC4A2 GSK3A FRMD5 CARD19 MGLL WDR62 LASP1 FNDC11 SLCO4A1 TNIP1 IFRD2 CCT5 PTTG1IP NUP188 KIRREL1 CDC37 CHRAC1 DRAP1 MAPK7 NFKBIE
CTC-360G5.8 TMUB1 LLGL1 RUVBL2 PUF60 ARHGEF18 POLD1 SLC16A13 RANGAP1 NSUN2 KRT18P13 RARG TMEM256-PLSCR3 MGAT4B GKN1 CTBP2P6 CFL1 MROH6 FANCE SPINDOC FXYD5 SYDE1 SLC27A4 NKX2-4 RPS10P20

Transcription factor: HMGA1 (high mobility group AT-hook 1)
